Organism: Mus musculus
Source: miEAA, GO Annotations indirect mature

microRNAs (4):
- mmu-miR-223-3p
- mmu-miR-24-3p
- mmu-miR-425-5p
- mmu-miR-494-3p

microRNA set: molecular sequestering activity (GO:0140313)
